# fatty-acyl-CoA synthase activity

Organism: Xenopus tropicalis
Source: Gene Ontology annotations
Aspect: molecular function
Evidence codes: IBA biological aspect of ancestor

Catalysis of the reaction: acetyl-CoA + n malonyl-CoA + 2n NADH + 2n NADPH + 4n H+ = a long-chain acyl-CoA + n CoA + n CO2 + 2n NAD+ + 2n NADP+.

Genes annotated directly (1):
- acsm3 (acyl-CoA synthetase medium chain family member 3): enables, IBA

Identifier: GO:0004321
Synonyms: fatty acyl CoA synthase activity
Parent terms: is a acyltransferase activity, transferring groups other than amino-acyl groups
